# central precocious puberty 2

Organism: Drosophila melanogaster
Source: Alliance of Genome Resources disease annotations
Evidence codes: IEA electronic annotation

A central precocious puberty that has material basis in heterozygous mutation on the paternal allele of the MKRN3 gene on chromosome 15q11.2.

Associated genes (4):
- Mkrn1 (Makorin 1): implicated via orthology, IEA based on MKRN3 (Hsa), Mkrn3 (Mmu)
- CG5347 (uncharacterized protein): implicated via orthology, IEA based on MKRN3 (Hsa), Mkrn3 (Mmu)
- CG5334 (uncharacterized protein): implicated via orthology, IEA based on Mkrn3 (Mmu)
- CG12477 (uncharacterized protein): implicated via orthology, IEA based on Mkrn3 (Mmu)

Identifier: DOID:0112309
Synonyms: CPPB2; MKRN3-RELATED CONDITION; MKRN3-RELATED DISORDERS
Parent terms: is a autosomal dominant disease; is a central precocious puberty
